Organism: Candida dubliniensis CD36
Source: Gene Ontology annotations
Aspect: biological process
Evidence codes: IEA electronic annotation

Genes annotated directly (2):
- ADE1 (phosphoribosylaminoimidazolesuccinocarboxamide synthase): acts upstream of or within, IEA
- MET6 (5-methyltetrahydropteroyltriglutamate-homocysteine S-methyltransferase): acts upstream of or within, IEA

GO term: adenine biosynthetic process
The chemical reactions and pathways resulting in the formation of adenine, 6-aminopurine, one of the five main bases found in nucleic acids and a component of numerous important derivatives of its corresponding ribonucleoside, adenosine.
Identifier: GO:0046084
Synonyms: adenine anabolism; adenine biosynthesis; adenine formation; adenine synthesis
Parent terms: is a purine nucleobase biosynthetic process; is a adenine metabolic process
